Organism: Homo sapiens
Source: Enrichr library Rare Diseases AutoRIF Gene Lists
Set type: genes associated with a disease
Resource: https://amp.pharm.mssm.edu/geneshot/

Genes (49):
- MAP1LC3B (microtubule associated protein 1 light chain 3 beta)
- DMD (dystrophin)
- TPM3 (tropomyosin 3)
- MYOG (myogenin)
- COL1A1 (collagen type I alpha 1 chain)
- NUCLEOLIN (nucleolin multifunctional protein)
- ANO5 (anoctamin 5)
- MDC1 (mediator of DNA damage checkpoint 1)
- APC (APC regulator of Wnt signaling pathway)
- MTM1 (myotubularin 1)
- POLE (DNA polymerase epsilon, catalytic subunit)
- HP (haptoglobin)
- KIT (KIT proto-oncogene, receptor tyrosine kinase)
- GMPPB (GDP-mannose pyrophosphorylase B)
- CD69 (CD69 molecule)
- CCN6 (cellular communication network factor 6)
- BNIP3 (BCL2 interacting protein 3)
- SLMAP (sarcolemma associated protein)
- COL6A3 (collagen type VI alpha 3 chain)
- COL18A1 (collagen type XVIII alpha 1 chain)
- BECN1 (beclin 1)
- LYN (LYN proto-oncogene, Src family tyrosine kinase)
- COL12A1 (collagen type XII alpha 1 chain)
- COL6A5 (collagen type VI alpha 5 chain)
- SCAI (suppressor of cancer cell invasion)
- BRCA1 (BRCA1 DNA repair associated)
- COL6A1 (collagen type VI alpha 1 chain)
- B3GALNT2 (beta-1,3-N-acetylgalactosaminyltransferase 2)
- FOXO3 (forkhead box O3)
- RYR1 (ryanodine receptor 1)
- PFKL (phosphofructokinase, liver type)
- COL6A6 (collagen type VI alpha 6 chain)
- POR (cytochrome p450 oxidoreductase)
- COL6A2 (collagen type VI alpha 2 chain)
- LAMA2 (laminin subunit alpha 2)
- CBLIF (cobalamin binding intrinsic factor)
- TGFB1 (transforming growth factor beta 1)
- FRY (FRY microtubule binding protein)
- MLH1 (mutL homolog 1)
- DYSF (dysferlin)
- AUH (AU RNA binding methylglutaconyl-CoA hydratase)
- BMAL1 (basic helix-loop-helix ARNT like 1)
- C2 (complement C2)
- CAPN3 (calpain 3)
- DAG1 (dystroglycan 1)
- LMNA (lamin A/C)
- CA2 (carbonic anhydrase 2)
- CRPPA (CDP-L-ribitol pyrophosphorylase A)
- SELENON (selenoprotein N)

Set: Bethlem myopathy
